Organism: Bos taurus
Source: Gene Ontology annotations
Aspect: biological process
Evidence codes: IEA electronic annotation

Genes annotated directly (1):
- LNPK (lunapark, ER junction formation factor): involved in, IEA

GO term: endoplasmic reticulum tubular network maintenance
The organization process that preserves the endoplasmic reticulum (ER) tubular network in a stable functional or structural state. The ER tubular network is the ER part that comprises the membranes with high curvature in cross-section.
Identifier: GO:0071788
Synonyms: ER tubular network maintenance
Parent terms: is a cellular component maintenance; is a endoplasmic reticulum tubular network organization
